microRNA set: oxidoreductase activity, acting on NAD(P)H (GO:0016651)
Species: Mus musculus
Database: miEAA, GO Annotations indirect mature

microRNAs (2):
- mmu-miR-541-5p
- mmu-miR-17-5p
